Organism: Caenorhabditis elegans
Source: WormBase phenotype annotations

Genes whose perturbation gives this phenotype (1):
- tcl-2 (T-cell defective protein 2): (allele) WBPaper00005832

Phenotype: Z1 hermaphrodite lineage variant
Z1 descendants exhibit altered developmental programs in the hermaphrodite compared to their counterparts in control animals.
Identifier: WBPhenotype:0000839
Parent terms: is a hermaphrodite gonadal lineage variant
